Organism: Homo sapiens
Source: miEAA, GO Annotations indirect mature

microRNAs (227):
hsa-miR-1178-5p, hsa-miR-1207-5p, hsa-miR-1208, hsa-miR-1224-3p, hsa-miR-124-3p, hsa-miR-1249-5p, hsa-miR-1250-3p, hsa-miR-1250-5p, hsa-miR-1252-5p, hsa-miR-1275, hsa-miR-1283, hsa-miR-1285-3p, hsa-miR-1302, hsa-miR-1306-5p, hsa-miR-1321, hsa-miR-133a-3p, hsa-miR-133b, hsa-miR-1343-3p, hsa-miR-138-1-3p, hsa-miR-148b-3p, hsa-miR-150-5p, hsa-miR-153-5p, hsa-miR-1827, hsa-miR-186-3p, hsa-miR-18a-5p,
hsa-miR-18b-5p, hsa-miR-192-5p, hsa-miR-193b-3p, hsa-miR-197-3p, hsa-miR-19a-5p, hsa-miR-19b-1-5p, hsa-miR-19b-2-5p, hsa-miR-2115-5p, hsa-miR-2116-3p, hsa-miR-215-5p, hsa-miR-218-5p, hsa-miR-223-5p, hsa-miR-2355-5p, hsa-miR-23b-3p, hsa-miR-26b-5p, hsa-miR-297, hsa-miR-29b-2-5p, hsa-miR-3136-3p, hsa-miR-3150b-3p, hsa-miR-3155a, hsa-miR-3155b, hsa-miR-3159, hsa-miR-3166, hsa-miR-3184-3p, hsa-miR-3187-5p,
hsa-miR-328-3p, hsa-miR-331-5p, hsa-miR-335-3p, hsa-miR-335-5p, hsa-miR-342-5p, hsa-miR-34a-5p, hsa-miR-34c-5p, hsa-miR-3616-5p, hsa-miR-3618, hsa-miR-3646, hsa-miR-3650, hsa-miR-3662, hsa-miR-3663-3p, hsa-miR-3679-3p, hsa-miR-3680-3p, hsa-miR-370-3p, hsa-miR-376a-3p, hsa-miR-377-5p, hsa-miR-3919, hsa-miR-3927-3p, hsa-miR-3929, hsa-miR-421, hsa-miR-4252, hsa-miR-4269, hsa-miR-4270,
hsa-miR-4284, hsa-miR-4286, hsa-miR-4298, hsa-miR-433-5p, hsa-miR-4434, hsa-miR-4438, hsa-miR-4441, hsa-miR-4446-5p, hsa-miR-4447, hsa-miR-4463, hsa-miR-4472, hsa-miR-4478, hsa-miR-449a, hsa-miR-449b-5p, hsa-miR-450b-5p, hsa-miR-4516, hsa-miR-4517, hsa-miR-452-5p, hsa-miR-4525, hsa-miR-455-3p, hsa-miR-455-5p, hsa-miR-4645-5p, hsa-miR-4649-3p, hsa-miR-4650-3p, hsa-miR-4651,
hsa-miR-4664-5p, hsa-miR-4665-5p, hsa-miR-4670-3p, hsa-miR-4673, hsa-miR-4676-3p, hsa-miR-4678, hsa-miR-4698, hsa-miR-4709-5p, hsa-miR-4713-5p, hsa-miR-4715-3p, hsa-miR-4720-3p, hsa-miR-4722-5p, hsa-miR-4723-5p, hsa-miR-4726-3p, hsa-miR-4731-5p, hsa-miR-4735-3p, hsa-miR-4739, hsa-miR-4742-3p, hsa-miR-4742-5p, hsa-miR-4756-5p, hsa-miR-4761-5p, hsa-miR-4763-3p, hsa-miR-4768-3p, hsa-miR-4784, hsa-miR-4793-3p,
hsa-miR-4795-5p, hsa-miR-4804-3p, hsa-miR-484, hsa-miR-5010-5p, hsa-miR-507, hsa-miR-508-5p, hsa-miR-511-3p, hsa-miR-513c-5p, hsa-miR-514b-5p, hsa-miR-516a-3p, hsa-miR-516b-3p, hsa-miR-5189-5p, hsa-miR-520f-5p, hsa-miR-532-3p, hsa-miR-548ae-3p, hsa-miR-548ah-3p, hsa-miR-548aj-3p, hsa-miR-548am-3p, hsa-miR-548aq-3p, hsa-miR-548au-3p, hsa-miR-548j-3p, hsa-miR-548p, hsa-miR-548x-3p, hsa-miR-557, hsa-miR-5571-5p,
hsa-miR-5582-3p, hsa-miR-5587-5p, hsa-miR-5589-5p, hsa-miR-567, hsa-miR-5698, hsa-miR-5703, hsa-miR-573, hsa-miR-574-5p, hsa-miR-589-3p, hsa-miR-593-5p, hsa-miR-608, hsa-miR-612, hsa-miR-615-3p, hsa-miR-619-5p, hsa-miR-625-5p, hsa-miR-627-3p, hsa-miR-636, hsa-miR-642a-3p, hsa-miR-642b-3p, hsa-miR-6499-3p, hsa-miR-6504-3p, hsa-miR-6511a-3p, hsa-miR-6511b-3p, hsa-miR-6512-3p, hsa-miR-6515-5p,
hsa-miR-6516-5p, hsa-miR-659-3p, hsa-miR-661, hsa-miR-6715b-5p, hsa-miR-6720-5p, hsa-miR-6732-5p, hsa-miR-6734-3p, hsa-miR-6737-5p, hsa-miR-6740-5p, hsa-miR-6742-3p, hsa-miR-6747-5p, hsa-miR-6752-5p, hsa-miR-6754-5p, hsa-miR-6756-5p, hsa-miR-6766-5p, hsa-miR-6777-3p, hsa-miR-6778-3p, hsa-miR-6783-3p, hsa-miR-6797-5p, hsa-miR-6798-5p, hsa-miR-6812-5p, hsa-miR-6814-5p, hsa-miR-6819-5p, hsa-miR-6825-5p, hsa-miR-6831-5p,
hsa-miR-6842-5p, hsa-miR-6849-3p, hsa-miR-6852-5p, hsa-miR-6860, hsa-miR-6867-5p, hsa-miR-6870-5p, hsa-miR-7106-5p, hsa-miR-7109-5p, hsa-miR-7110-5p, hsa-miR-7111-5p, hsa-miR-7151-3p, hsa-miR-7155-3p, hsa-miR-7155-5p, hsa-miR-7160-5p, hsa-miR-7162-5p, hsa-miR-758-3p, hsa-miR-765, hsa-miR-766-3p, hsa-miR-767-5p, hsa-miR-7703, hsa-miR-8064, hsa-miR-892c-3p, hsa-miR-92a-2-5p, hsa-miR-92a-3p, hsa-miR-934,
hsa-miR-939-3p, hsa-miR-98-5p

microRNA set: motile cilium assembly (GO:0044458)
